Organism: Homo sapiens
Source: Harmonizome dataset GeneRIF Biological Term Annotations
Set type: biological term
Association: gene-biological term associations from literature-supported statements describing functions of genes
Measurement: association by literature curation

Genes (175):
ADIPOQ, ADIPOR1, AGT, ALOX15B, AP1M2, ATP1B1, AXL, BAP1, BCL2, BCL2L11, BSG, C19orf33, CA9, CARD10, CAV1, CBX5, CCL2, CCL7, CCN3, CCNA2, CCNB1, CCR2, CD40, CDK2, CDKN1B,
COL1A1, CRABP2, CRP, CSF1, CSF1R, CTNNB1, CXCL12, CXCL16, CXCR4, CYP1A1, CYP24A1, CYP27B1, CYP2D6, CYP2R1, DAG1, EBAG9, EGF, EGFR, EGLN3, ELAVL1, EPAS1, ESRP1, EZH2, FGF2, FGFR3,
FLNA, FN1, FRZB, FXYD5, GAS6, GJB1, GNRH1, GOLPH3, GRM1, GSTM1, GSTP1, GSTT1, HAVCR2, HGF, HGS, HIF1A, HK2, HPN, HSPA1B, HSPA5, IGF1, IGF1R, IGFBP3, IGFBP4, IL16,
IL4R, IRF8, ITGB1, JADE1, JAK2, KDR, KISS1R, KLLN, KRAS, LEF1, LTF, MAL2, MAPK8, MAPKAP1, MDM2, MET, MIR100, MIR101-1, MIR1291, MIR143, MIR145, MIR185, MIR192, MIR194-1, MIR194-2,
MIR199A1, MIR21, MIR215, MIR508, MIR509-3, MIR7-1, MIR7-2, MIR7-3, MIRLET7A1, MLH1, MME, MMP14, MMP2, MMP7, MSH2, MTDH, MTHFR, MTOR, MYC, NEFH, NOX4, PAX2, PAX8, PDCD4, PEBP1,
PIK3CA, PPARA, PPARG, PROM2, PRSS8, PSMD9, PTGS2, PTMA, PTPN1, RACK1, RASSF1, ROR2, RPS6KA6, RUNX3, RXRA, SDC4, SDHB, SEMA3B, SEMG1, SFRP1, SFRP2, SHH, SLC2A1, SLC38A3, SLC39A10,
SPAG4, SPINT2, SRC, ST14, STAT1, STAT3, STK11, TCF7, TFE3, TGFBR2, TGM2, THBS1, TNFSF10, TP53, TRPC4, TXNDC5, TYMS, UNC5C, VEGFA, VHL, VTCN1, WNT3A, WNT7A, XRCC6, ZEB2

Gene set: rcc
A carcinoma arising from the renal parenchyma. The incidence of renal cell carcinoma has increased by 35% from 1973 to 1991. There is a strong correlation between cigarette smoking and the development of renal cell carcinoma. The clinical presentation includes : hematuria, flank pain and a palpable lumbar mass. A high percentage of renal cell carcinomas are diagnosed when an ultrasound is performed for other purposes. Diagnostic procedures include: ultra sound, intravenous pyelography and computed tomography (CT). Radical nephrectomy is the standard intervention procedure. Renal cell carcinoma is generally considered to be resistant to radiation treatment and chemotherapy.. A heterogeneous group of sporadic or hereditary carcinoma derived from cells of the KIDNEYS. There are several subtypes including the clear cells, the papillary, the chromophobe, the collecting duct, the spindle cells (sarcomatoid), or mixed cell-type carcinoma. (Experimental Factor Ontology, EFO_0000681)
